Relations of Saccharomyces cerevisiae CDC25 in curated interaction databases, through Pathway Commons

CDC25 interacts with AMN1 (IntAct) [PMID 16429126]; ART5 (IntAct) [PMID 17559233]; ATG13 (IntAct) [PMID 17559233]; CCR4 (BioGRID) [PMID 29158339]; CCT2 (IntAct) [PMID 16429126]; CCT5 (IntAct) [PMID 16429126]; CDH1 (IntAct) [PMID 17559233]; CLN2 (IntAct/BioGRID) [PMID 15200949, 19841731]; COQ6 (IntAct) [PMID 19841731]; HLR1 (IntAct) [PMID 17559233]; KRI1 (IntAct) [PMID 16429126]; LRE1 (IntAct) [PMID 17559233]; LSG1 (IntAct) [PMID 19841731]; LSP1 (IntAct) [PMID 17559233]; MAF1 (IntAct) [PMID 17559233]; MCM10 (IntAct) [PMID 17559233]; MHP1 (IntAct) [PMID 17559233]; MKS1 (IntAct) [PMID 17559233]; MRPL3 (IntAct) [PMID 16429126]; MRPS28 (IntAct) [PMID 16429126]; NAB2 (BioGRID) [PMID 19840948]; NFS1 (IntAct) [PMID 19841731]; NPR1 (IntAct) [PMID 17559233]; PEF1 (IntAct) [PMID 17559233]; PTK1 (IntAct) [PMID 17559233].
CDC25 interacts with PTK2 (IntAct) [PMID 17559233]; RAI1 (IntAct) [PMID 16429126, 17559233]; RBL2 (IntAct) [PMID 17559233]; RCN2 (IntAct) [PMID 17559233]; ROD1 (IntAct) [PMID 17559233]; RPL10 (IntAct) [PMID 16429126]; RPL27A (IntAct) [PMID 16429126]; RPL3 (IntAct) [PMID 16429126]; RPL30 (IntAct) [PMID 16429126]; RPS13 (IntAct) [PMID 16429126]; RPS17B (IntAct) [PMID 16429126]; RPS20 (IntAct) [PMID 16429126]; RPS3 (IntAct) [PMID 16429126, 17559233]; RPS5 (IntAct) [PMID 16429126]; SAP1 (IntAct) [PMID 17559233]; SLX4 (IntAct) [PMID 17559233]; SND1 (IntAct) [PMID 17559233]; SNT1 (IntAct) [PMID 17559233]; SSA1 (IntAct/BioGRID) [PMID 10094633, 17559233]; SSA2 (IntAct/BioGRID) [PMID 10094633, 17559233]; SYT1 (IntAct) [PMID 17559233]; TPK1 (BioGRID) [PMID 16751660, 19364808, 21457714]; UTP6 (IntAct) [PMID 17559233]; VPS29 (IntAct) [PMID 16429126]; VPS35 (IntAct) [PMID 16429126].
CDC25 interacts with XBP1 (IntAct) [PMID 17559233].